B3glct
Mus musculus, miEAA, miRTarBase mature

microRNAs (10):
- mmu-miR-1948-3p
- mmu-miR-742-3p
- mmu-miR-34c-5p
- mmu-miR-34b-5p
- mmu-miR-449b
- mmu-miR-449c-5p
- mmu-miR-1264-5p
- mmu-miR-34a-5p
- mmu-miR-449a-5p
- mmu-miR-3067-5p
